Transcription factor: MYCN (MYCN proto-oncogene, bHLH transcription factor)
Species: Homo sapiens
Database: ChEA3 tissue library, ovary
Content: genes co-expressed with the factor in samples of this tissue

Co-expressed genes (300):
DISP3, ABHD17AP1, MDFI, IL11RA, FZD7, FSCN1P1, CACNA1G, FCHO1, XXBAC-B562F10.12, RP11-16L9.1, SIM1, SLC6A9, CHCHD2P6, MAGI3, FADS6, DAW1, ZNF567, ZNF777, PRMT1P1, AC254944.1, NMNAT3, RC3H2, SLC60A2, ATG9B, ACER1,
ACYP2, TMEM185A, LTBP1, DOC2B, MAMSTR, ECE2, DCHS1, RP11-465N4.2, RP11-12M9.4, IGDCC3, ADAM1B, MYH7B, WDR59, JMJD7, RAB25, PPFIA3, RAB26, ZNF672, PDE2A, LRRIQ3, TSPAN18, RAVER1, PKD1, PAX3, RP11-349N19.2,
ADCK2, FBXO41, EVL, SYT8, USP19, KCNH4, KCNAB2, HIPK2, TMEM132A, TRIM60, EGLN2, RHOT2, COG8, SLC2A8, GNPTAB, MCRIP1, GRK3, CAMLG, IRS1, OBSL1, RASL11B, POLRMT, FAM27D1, DCTN1, RP11-276H19.4,
ARMC6, DDX51, NLRP11, ANKS1B, ID2, MYBPC3, MOSPD3, CIC, SIRPB2, SLIRP-OT1, TBL3, DNMT3A, KIRREL3, MSI2, TMEM218, AP5Z1, RP11-529I21.2, CABLES1, CD6, DBR1, PEX6, RPS27P18, AP000567.27, CYYR1, PPIAP17,
MTCO2P3, PGBD4P5, WARS2P1, TRAV15, RP11-279O22.1, RP11-782E2.2, RP13-359K18.1, LL22NC03-23C6.15, RP11-700E23.3, KRTAP19-10P, CTD-2026D23.1, RP11-89K18.1, RP11-463J7.1, RP11-138C24.2, RP11-449J3.3, RP1-269O5.3, RP11-89M20.1, AC011233.2, TSEN15P3, RP11-23A22.1, KRTAP19-9P, RP11-5C23.4, HLA-DQB3, RP11-541G7.4, RP11-56O18.1,
RPS26P24, RP11-26F2.2, RP11-593P24.4, RP11-438F14.10, RP11-38O14.6, RP13-77O11.12, COX6B1P7, RP11-75A5.1, RP1-90J20.10, GYPA, RP11-168J5.2, COX6CP4, RP11-745K9.2, CTD-2616J11.15, XAB2, IGKV3OR2-5, RP11-107P7.2, RP11-234P3.4, RP11-296L20.1, IGLV3-15, RP11-350G8.4, RPS29P26, RP11-2L13.1, RP11-20I6.1, RNF138P2,
AC135999.2, RPS28P1, LL22NC03-84E4.13, RP11-443B9.1, KRTAP13-5P, SOCS5P1, RP11-480D4.5, RP3-437C15.2, AC103563.6, GS1-388B5.6, RP11-432M8.20, RP4-655L22.5, RP11-609L23.3, RP11-63N3.2, RP11-341G2.3, RAC1P8, RP4-668E10.3, MTATP6P30, PRELID3BP2, RPS29P25, RP11-265D19.8, RP13-24G8.2, AC006390.4, RP11-726G23.3, RP3-388N15.2,
SNRPGP6, RP11-488I4.2, IGLVVII-41-1, OR4U1P, RP13-34L8.7, RP11-492L8.1, RP11-73B8.3, RP11-384D10.1, RP11-524L6.3, CTD-2060F24.1, RP3-354N19.1, RP11-174C7.1, MED28P6, RP11-569H17.1, RP11-14J7.1, RP11-121C1.1, RP11-790I12.3, OR10AK1P, TAAR7P, FAM157A, RP11-448N11.3, OR4R1P, RP13-324D24.1, RP11-475F14.1, AP1B1P2,
ACTR3BP1, RP11-529A4.5, NDUFA5P7, FRG2GP, LA16C-60G3.5, RP11-598G2.1, RFPL4AP7, RP1-60G11.1, RP11-281H11.2, RPL34P29, RP11-359P18.5, RP11-359P14.3, AC004866.1, LL22NC03-84E4.8, RPS3AP17, RP11-321E2.11, XXYAC-YR12DB5.1, RP5-1051D14.2, RP11-480G7.2, AC114755.2, AC062016.1, CTD-3073N11.7, MTND4LP25, RP11-726G23.8, TRAJ55,
IGLV3-7, TRMT112P5, CTD-2335O3.2, RP5-905H7.4, AP000362.1, RP5-945F2.1, AC078974.2, RP11-175M2.1, RP11-157B13.1, RP11-157B13.14, AC027124.3, RP11-415H23.4, RPL12P50, SNRPFP3, RP11-521D12.4, AC107399.1, RP3-380C13.2, RP11-510N19.3, RP13-34L8.8, BTG3P1, RP11-370P15.1, RP11-576N17.6, RPL7AP13, IGLVIV-66-1, AP001506.1,
GOLGA8J, FTLP19, RP11-790I12.4, RP1-302D9.5, RP11-61K20.1, AC097463.2, RP11-567B20.1, RP5-866L20.2, RP11-179G8.1, MTND4LP26, RP11-390C19.1, RP11-118M12.1, UBE2V1P10, RP11-429G17.2, RPL36P1, PYY3, MTND5P22, RP11-5K16.3, RP11-29A2.1, CST12P, LCE3B, IGKV2D-19, RP11-408E5.8, RP11-147B8.2, TRBJ2-4,
RP1-253B10.2, OR5BM1P, RP11-286H14.1, RP4-657M3.2, RP11-960H2.1, RP11-665E10.3, RP4-562D20.2, RP11-693N9.2, RP11-27G13.5, AC053503.2, AC007115.3, KRTAP8-2P, IGHVIII-25-1, OR4X7P, RP11-80F22.16, CU104787.1, KRTAP8-3P, MTND3P24, AC087499.8, CTA-125H2.3, RP11-453D21.1, MTCO3P46, RP11-598F17.2, RP11-93K22.7, RP11-285A15.1
